ZNF517 (zinc finger protein 517)
Homo sapiens, ChEA3, Enrichr query co-occurrence library

Content: the 300 genes that most often appear with the factor in gene lists submitted for enrichment analysis

Co-occurring genes (297):
PLEC, NCOA3, EGR1, SMIM29, HOOK2, ZNF251, PTP4A3, GDF15, GLI4, MELTF, NEURL1, HHAT, BHLHE40, ZNF696, CHD6, RHPN1, MLF2, CADPS2, NDRG1, NR5A1, HYAL1, KIFC2, FOS, IRF7, ID3,
JUND, ZNF707, DDIT4, SLC33A2, THBS1, PKN1, BBC3, PDPK1, ID1, ADCK5, OPLAH, PRKCSH, MXD4, OBSCN, MAPK8IP3, ABCA7, SCRIB, CEBPD, PXDN, NFIA, MEGF6, KCTD11, LRIG1, TRAPPC9, PYCR3,
CPA4, VSIG2, AURKB, MXI1, ZFP41, COLEC11, DDOST, PLXNA3, ST3GAL1, TSNARE1, ULK1, DNPEP, MATN2, ZFPM1, GSDMD, RECQL4, ZNF467, ZFTRAF1, TP53INP2, ZNF7, BTG2, MRTFA, SOX4, ADGRB1, ABCB1,
RALGDS, H2AC6, CELSR1, DGAT1, PPP1R16A, FANCA, LFNG, TONSL, D2HGDH, IRS2, CPAMD8, PARP10, MZF1, POLR1G, FADS1, MROH6, LAMA5, GPSM1, IER5L, MDK, BICDL1, RHOB, ZNF48, POPDC1, H1-10,
PDLIM7, ITM2C, JUNB, SGK3, FZD9, ABTB1, PIDD1, HELZ2, CHD7, ZFHX3, FGFR1, MBD3, SLC16A3, ZFAT, VPS28, RPL8, EPHB2, MRC2, SLURP1, RPS6KA2, BIN1, CLBA1, FAAP20, ARHGAP39, THEM6,
JUN, MXRA8, RASA3, PCDHB16, SREBF1, RNASE12, PGAP3, LRRC14, ZNF395, CTDSP2, GADD45B, RERE, ISG15, VPS37D, PIGQ, FOXO3, CCDC78, GPC1, EFNA3, CROCC, SIX5, VASH1, TSC22D1, TIGD5, SAMD11,
ZNF358, ARHGAP42, CXXC5, JARID2, FA2H, DPYSL2, KCNH4, BCL6, KLHL24, ZNF213, TP53INP1, NAGLU, COL5A1, NPDC1, TRIB3, MIB2, DGKQ, B4GALNT4, ZC3H3, ZBTB20, ZNF34, PLPPR3, PNPLA7, H2BC21, MIDN,
MNT, OSER1, H1-2, ZNF623, CDKN1A, TCEA2, JUP, FASN, ID2, DUSP5, IFI6, NTNG2, PCED1A, PPDPF, SERTAD1, COL18A1, FAM193B, LRATD2, DDR1, EXD3, OSGIN1, UAP1L1, SESN2, CXCL10, IDUA,
FSCN1, ARHGAP33, YPEL3, HDAC5, DNMT3A, WDR90, CMIP, DDR2, MRPL41, PNRC1, CACNA1A, HSF4, METRNL, KAT6B, AGO2, GPAA1, NATD1, BRICD5, HES4, VPS13B, BMF, CHAC1, FOSB, SLC27A1, GPRC5C,
SLC9A3, NCKAP5L, FKBP5, DYRK1B, ASS1, SEMA6C, MTHFR, CPEB2, OASL, GC, MICAL1, TSPOAP1, TBKBP1, EXT1, MAPK15, HAGHL, ZNF362, ZSWIM5, PLXNB1, ARHGAP45, DENND3, SACK1H, KDM6B, CITED4, ATG16L2,
LGALS12, SLFN5, FAM171A2, SPHK1, ARRDC3, KLF10, CBX7, SMAD7, IZUMO4, LRRC56, BTBD2, BCL3, EFNA2, CDT1, LMX1B, TET2, SYTL1, ACAP3, DHX8, IER2, ANKRD24, YPEL2, CKB, NRBP2, ABCA3,
RHOT2, ZNF579, ZNF333, ZNF837, SOCS3, GSN, PIP5KL1, AGRN, CDKN1C, SHC2, NRCAM, TNFAIP2, DPAGT1, PRR5, NFKBIZ, MCC, ZNF775, ZNF446, ACBD4, FBXL6, CASTOR3P, ABTB2
